Disease: hypotrichosis 12
Species: Homo sapiens
Database: Rat Genome Database disease ontology annotations
Description: A hypotrichosis that has material basis in a autosomal dominant mutation of the RPL21 gene on chromosome 13q12.2.
Identifier: DOID:0110709
Synonyms: hypotrichosis type 12; HYPT12
Parent terms: is a autosomal dominant disease; is a hypotrichosis
Evidence codes: IAGP association of genotype and phenotype

Genes annotated directly (1):
- RPL21 (ribosomal protein L21): IAGP from ClinVar; IAGP from OMIM
